Organism: Homo sapiens
Source: Orphanet rare diseases and associated genes

Associated genes (2):
- CHD8 (chromodomain helicase DNA binding protein 8): role in the phenotype, PMID:31823155 PMID:26834018
- SUPT16H (SPT16 homolog, facilitates chromatin remodeling subunit): role in the phenotype, PMID:31823155 PMID:26834018

Disease: 14q11.2 microduplication syndrome
14q11.2 microduplication syndrome is a rare chromosomal anomaly characterized by developmental delay, mild to severe intellectual disability with speech impairment and epilepsy. Additionally, it may include dysmorphic features (such as hypo- or hypertelorism, dysplastic ears, short palpebral fissures), microcephaly or macrocephaly, behavioral abnormalities, stereotyped hand movements, ataxia, hypotonia, cleft palate.
Identifier: ORPHA:261229
Parent terms: is a Partial duplication of the long arm of chromosome 14 syndrome
